Compounds and their targets, Probes & Drugs
Organism: Homo sapiens
Each line gives the genes, then the name.

NOS2 (biochemical pActivity 6.88); NOS3 (biochemical pActivity 6.06); NOS1 (biochemical pActivity 7.44) -> PD129089
NOS2 (biochemical pActivity 6.92); NOS3 (biochemical pActivity 5.13); NOS1 (biochemical pActivity 6.1) -> PD005298
NOS2 (biochemical pActivity 7.23); NOS3 (biochemical pActivity 7.09) -> PD218765
NOS2 (biochemical pActivity 7.25); NOS1 (biochemical pActivity 5.6) -> PD178089
NOS2 (biochemical pActivity 7.3); NOS1 (biochemical pActivity 5.46) -> PD084650
NOS2 (biochemical pActivity 7.32); NOS1 (biochemical pActivity 5.48) -> PD083260
NOS2 (biochemical pActivity 7.4); NOS3 (biochemical pActivity 6.7) -> PD005703
NOS2 (biochemical pActivity 7.46); NOS1 (biochemical pActivity 4.4); NOS3 (biochemical pActivity 4.0) -> PD081211
NOS2 (biochemical pActivity 7.55); NOS3 (biochemical pActivity 6.82); NOS1 (biochemical pActivity 7.0) -> PD182951
NOS2 (biochemical pActivity 7.82); NOS1 (biochemical pActivity 7.64); NOS3 (biochemical pActivity 7.3) -> PD182269
NOS2 (biochemical pActivity 8.7) -> CDDO-Im
NOS2 (biochemical pActivity 8.7); NOS3 (biochemical pActivity 6.75); NOS1 (biochemical pActivity 7.22) -> PD081524
NOS2 (biochemical pActivity 8.74); NOS3 (biochemical pActivity 5.07); NOS1 (biochemical pActivity 7.24) -> ICX5600037
NOS2 (cellular pActivity 4.33) -> TARAXERONE
NOS2 (cellular pActivity 4.51) -> ERGOSTEROL
NOS2 (cellular pActivity 4.62) -> TARAXEROL
NOS2 (cellular pActivity 5.2); NR1H4 (cellular pActivity 6.07); RXRA (cellular pActivity 6.07) -> ERGOSTEROL PEROXIDE
NOS2 (cellular pActivity 5.39) -> ANTCIN A
NOS2 (cellular pActivity 6.16); NOS3 (cellular pActivity 6.36) -> PD182264
NOS2 (cellular pActivity 6.52) -> Isolinderalactone
NOS2 (cellular pActivity 7.05) -> PD005675
NOS2 (cellular pActivity 7.14) -> PD005693
NOS2 (cellular pActivity 7.26) -> PD005696
NOS2 (cellular pActivity 9.54) -> BBS-4
NOS2 (covalent) -> PD138824
NOS2 (covalent; biochemical pActivity 6.03; cellular pActivity 6.03) -> PD138820
NOS2 (covalent; biochemical pActivity 6.19; cellular pActivity 6.19) -> PD138821
NOS2 (covalent; biochemical pActivity 6.1; cellular pActivity 6.1) -> PD138818
NOS2 (covalent; biochemical pActivity 6.3; cellular pActivity 6.3) -> PD138822
NOS2 (covalent; biochemical pActivity 6.42; cellular pActivity 6.42) -> PD138819
NOS2 (covalent; biochemical pActivity 6.64; cellular pActivity 6.64) -> PD138823
NOS2 (covalent; biochemical pActivity 6.68; cellular pActivity 6.68) -> PD138828
NOS2 (covalent; biochemical pActivity 6.7; cellular pActivity 6.7) -> PD138825
NOS2 (covalent; biochemical pActivity 6.8; cellular pActivity 6.8) -> PD138826
NOS2 (covalent; biochemical pActivity 7.54; cellular pActivity 7.54) -> PD138829
NOS2 (covalent; biochemical pActivity 7.74; cellular pActivity 7.75) -> PD138830
NOS2 (covalent; biochemical pActivity 7.8; cellular pActivity 7.8) -> PD138827
NOS2 (covalent; biochemical pActivity 9.0; cellular pActivity 9.0) -> PD138831
NOS2 (inhibitor) -> Thiocoumarin
NOS2 (inhibitor) -> PD124895
